Organism: Homo sapiens
Source: Enrichr library Rummagene transcription factors
Set type: gene sets mined from supplementary tables of open-access papers
Resource: https://rummagene.com/

Genes (22):
AKT1 BMI1 BUB1B-PAK6 CD274 CELF2 COMMD3-BMI1 CRKL E2F3 FRS2 HIF1A HIF3A HOXA9 LRP4 NOTCH1 OCLN PAK6 RAB18 RAB23 TJP1 TRIM33 ZEB1 ZEB2

Gene list: PMC10252071-cancers-15-02903.pdf-3-ZEB1 ZEB1
Study: PMC10252071
